# NFE2L3 (NFE2 like bZIP transcription factor 3)

Organism: Homo sapiens
Source: ChIP-Atlas target genes
Method: ChIP-seq peaks within 5 kb of the transcription start site, averaged over public experiments; at most 1,000 genes are listed

Genes ranked by mean peak score (9):
MAMDC2 ISG15 AGRN EMILIN2 COL23A1 RGPD2 RGPD1 PLA2G7 UHMK1
